PLCXD2 (Homo sapiens): relations recorded in curated interaction databases

PLCXD2 interacts with DDX39B (BioGRID) [PMID 32989256]; HRAS (IntAct/BioGRID) [PMID 28514442]; KIF26A (BioGRID) [PMID 33961781]; PRKAA1 (BioGRID) [PMID 31900314]; PRKAG2 (BioGRID) [PMID 31900314].